# Focal sensory seizure with visual features

Organism: Homo sapiens
Source: Human Phenotype Ontology gene annotations

A seizure characterized by elementary visual hallucinations such as flashing or flickering lights/colors, or other shapes, simple patterns, scotomata, or amaurosis as its first clinical manifestation.

Genes with this phenotype in their diseases (6):
- RELN (reelin): epilepsy, familial temporal lobe, 1 (OMIM:600512, 2/11)
- NHLRC1 (NHL repeat containing E3 ubiquitin protein ligase 1): Lafora disease (ORPHA:501, occasional)
- EPM2A (EPM2A glucan phosphatase, laforin): myoclonic epilepsy of Lafora 1 (OMIM:254780, 20/20); Lafora disease (ORPHA:501, occasional)
- MICAL1 (microtubule associated monooxygenase, calponin and LIM domain containing 1): epilepsy, familial temporal lobe, 1 (OMIM:600512, 2/11)
- CNTN2 (contactin 2): epilepsy, familial adult myoclonic, 5 (OMIM:615400, 3/5)
- LGI1 (leucine rich glioma inactivated 1): epilepsy, familial temporal lobe, 1 (OMIM:600512, 2/11)

Identifier: HP:0011165
Synonyms: Focal visual seizure; Partial visual seizure; Visual aura; Visual auras
Parent terms: is a Focal sensory seizure
